GO term: skeletal myofibril assembly
Species: Homo sapiens
Database: Gene Ontology annotations
Description: The process whose specific outcome is the progression of the skeletal myofibril over time, from its formation to the mature structure. A skeletal myofibril is a myofibril specific to skeletal muscle cells.
Identifier: GO:0014866
Parent terms: is a myofibril assembly
Child terms with annotated genes: skeletal muscle thin filament assembly (6); skeletal muscle myosin thick filament assembly (3)
Aspect: biological process
Evidence codes: IEA electronic annotation; ISS sequence or structural similarity

Genes annotated directly (2):
- CFLAR (CASP8 and FADD like apoptosis regulator): involved in, ISS; IEA
- PLEC (plectin): involved in, IEA

Further genes annotated to more specific terms (7):
TTN, MYH11, PROX1, ACTC1, TCAP, LMOD3, ACTA1
